Pulmonary Fibrosis and/or Bone Marrow Failure Syndrome, Telomere-Related, 6
Rattus norvegicus, Rat Genome Database disease ontology annotations

Highly variable symptoms mainly affecting the hematopoietic or pulmonary systems. Caused by heterozygous mutation in the RPA1 gene on chromosome 17p13.

Identifier: DOID:9007119
Synonyms: PFBMFT6; Pulmonary Fibrosis and/or Bone Marrow Failure, Telomere-Related, 6; RPA1-RELATED SHORT TELOMERE SYNDROME
Parent terms: is a Pulmonary Fibrosis and/or Bone Marrow Failure Syndrome, Telomere-Related
Evidence codes: ISO sequence orthology

Genes annotated directly (1):
- Rpa1 (replication protein A1): ISO from OMIM; ISO from ClinVar PMID:25741868
